# creatine transmembrane transport

Organism: Rattus norvegicus
Source: Gene Ontology annotations
Aspect: biological process
Evidence codes: IBA biological aspect of ancestor; IDA direct assay; IEA electronic annotation; IMP mutant phenotype; ISO sequence orthology

The directed movement of creatine across a membrane.

Genes annotated directly (4):
- Slc6a13 (solute carrier family 6 member 13): involved in, IDA (has target start location external side of plasma membrane; has target end location cytoplasmic side of plasma membrane; occurs in hepatocyte) PMID:22384273
- Slc16a12 (solute carrier family 16, member 12): involved in, IDA PMID:34075817; IBA; IEA; ISO
- Slc16a9 (solute carrier family 16, member 9): involved in, IMP PMID:34075817; IEA; ISO
- Slc6a8 (solute carrier family 6 member 8): involved in, IDA PMID:12069495; IDA PMID:8297374; ISO

Identifier: GO:0015881
Parent terms: is a monocarboxylic acid transport; is a modified amino acid transport; is a carboxylic acid transmembrane transport
